Organism: Bacillus subtilis 168
Source: iModulonDB, dataset nicolas
Method: independent component analysis of an RNA expression compendium
Expression variance explained: 0.42%

Member genes:
- S126 (new_376667_376967): 5'UTR of srfAA
- srfAA (BSU_03480): surfactin synthetase / competence [Secondary metabolite biosynthesis, transport, and catabolism]
- srfAB (BSU_03490): surfactin synthetase / competence
- comS (BSU_03500): antiadaptor protein (anti-MecA)
- srfAC (BSU_03510): surfactin synthetase / competence [Secondary metabolite biosynthesis, transport, and catabolism]
- srfAD (BSU_03520): surfactin synthetase / competence [Secondary metabolite biosynthesis, transport, and catabolism]
- pel (BSU_07560): pectate lyase C [Carbohydrate transport and metabolism]

iModulon: ComA – Surfactants iModulon
Regulator: [ComA  and  CcpA  and  TnrA]  or  [Abh  and  SigA  and  ComA  and  Spx  and  PhoP  and  CodY  and  PerR]
Function: Activated during transition to stationary phase (quorum sensing), production of surfactant and exoenzymes to improve nutrient delivery in the biofilm, ComS for activation of competence 
Category: Lifestyles
Overlap with the known regulon: precision 100%, recall 100%
